Gene list: positive regulation of protein binding
Species: Homo sapiens
Database: Harmonizome dataset GO Biological Process Annotations 2023
Description: Any process that activates or increases the frequency, rate or extent of protein binding. (Gene Ontology, GO_0032092)
Link: http://amigo.geneontology.org/amigo/term/GO_0032092
Set type: biological process
Association: gene-biological process associations from curated gene annotations
Measurement: association by literature curation

Genes (60):
- RALB (RAS like proto-oncogene B)
- DTX3L (deltex E3 ubiquitin ligase 3L)
- STK3 (serine/threonine kinase 3)
- NMD3 (NMD3 ribosome export adaptor)
- PPP2CB (protein phosphatase 2 catalytic subunit beta)
- ABL1 (ABL proto-oncogene 1, non-receptor tyrosine kinase)
- RIPK2 (receptor interacting serine/threonine kinase 2)
- STK4 (serine/threonine kinase 4)
- TERT (telomerase reverse transcriptase)
- HIP1R (huntingtin interacting protein 1 related)
- TCF7L2 (transcription factor 7 like 2)
- TRIM21 (tripartite motif containing 21)
- LRP1 (LDL receptor related protein 1)
- WNT3A (Wnt family member 3A)
- AMFR (autocrine motility factor receptor)
- CAV1 (caveolin 1)
- USP33 (ubiquitin specific peptidase 33)
- LRRK2 (leucine rich repeat kinase 2)
- TRIB3 (tribbles pseudokinase 3)
- RAN (RAN, member RAS oncogene family)
- CSF3 (colony stimulating factor 3)
- B2M (beta-2-microglobulin)
- HFE (homeostatic iron regulator)
- APP (amyloid beta precursor protein)
- VTN (vitronectin)
- BLK (BLK proto-oncogene, Src family tyrosine kinase)
- PIN1 (peptidylprolyl cis/trans isomerase, NIMA-interacting 1)
- USP9X (ubiquitin specific peptidase 9 X-linked)
- RAPGEF2 (Rap guanine nucleotide exchange factor 2)
- NVL (nuclear VCP like)
- ADD1 (adducin 1)
- MARK3 (microtubule affinity regulating kinase 3)
- DACT1 (dishevelled binding antagonist of beta catenin 1)
- APOE (apolipoprotein E)
- GSK3B (glycogen synthase kinase 3 beta)
- FLOT1 (flotillin 1)
- BDNF (brain derived neurotrophic factor)
- CAPRIN2 (caprin family member 2)
- TAF1 (TATA-box binding protein associated factor 1)
- PRKN (parkin RBR E3 ubiquitin protein ligase)
- TIAM1 (TIAM Rac1 associated GEF 1)
- FKBP1A (FKBP prolyl isomerase 1A)
- STING1 (stimulator of interferon response cGAMP interactor 1)
- PSEN1 (presenilin 1)
- BMP4 (bone morphogenetic protein 4)
- EPB41 (erythrocyte membrane protein band 4.1)
- SPPL3 (signal peptide peptidase like 3)
- ADD2 (adducin 2)
- CLDN5 (claudin 5)
- BMP2 (bone morphogenetic protein 2)
- AKTIP (AKT interacting protein)
- PKD1 (polycystin 1, transient receptor potential channel interacting)
- BAMBI (BMP and activin membrane bound inhibitor)
- HIPK2 (homeodomain interacting protein kinase 2)
- PPP2CA (protein phosphatase 2 catalytic subunit alpha)
- DERL1 (derlin 1)
- IDE (insulin degrading enzyme)
- MMP9 (matrix metallopeptidase 9)
- SUB1 (SUB1 regulator of transcription)
- RPL11 (ribosomal protein L11)
